# PKCB/Prkcb

Organism: Mus musculus
Source: PTMsigDB
Category: kinase substrate sites curated by PhosphoSitePlus

Substrates and sites (6):
- Tnni3 (troponin I, cardiac 3): S24; S23
- Akt1 (Akt serine/threonine kinase 1): S473
- Prkcb (protein kinase C, beta): S661; T500; S660
- Prkca (protein kinase C, alpha): T497
- Glrb (glycine receptor, beta subunit): S425
- Btk (Bruton agammaglobulinemia tyrosine kinase): S180
